Phenotype: normal protein localization to eMTOC
Species: Schizosaccharomyces pombe
Database: PomBase single-locus phenotype annotations
Description: A cell phenotype observed in the vegetative growth phase of the life cycle in which the localization of a protein to the equatorial microtubule organizing center (eMTOC) is normal (i.e. indistinguishable from wild type).
Identifier: FYPO:0005707
Synonyms: normal protein localisation to eMTOC; normal protein localization to eMTOC during vegetative growth; normal protein localization to equatorial microtubule organizing center
Parent terms: is a normal protein localization during vegetative growth

Genes whose perturbation gives this phenotype (2):
- amo1 (nuclear rim protein Amo1): amo1delta (deletion, microscopy) PMID:15797925
- mto1 (gamma tubulin complex linker Mto1): mto1-9A1 (amino_acid_mutation, Not assayed or wild type, microscopy) PMID:19001497; mto1-9A2 (amino_acid_mutation, Not assayed or wild type, microscopy) PMID:19001497
